Organism: Homo sapiens
Source: Enrichr library Virus-Host PPI P-HIPSTer 2020
Set type: human proteins that interact, or are predicted to interact, with a virus or viral protein
Resource: http://phipster.org/

Genes (9):
- CUL1 (cullin 1)
- NPM1 (nucleophosmin 1)
- STAT3 (signal transducer and activator of transcription 3)
- TERF2 (telomeric repeat binding factor 2)
- GRB2 (growth factor receptor bound protein 2)
- APP (amyloid beta precursor protein)
- TP53 (tumor protein p53)
- CUL3 (cullin 3)
- CDK2 (cyclin dependent kinase 2)

Gene set: Human rhinovirus A25 3D
